Organism: Mus musculus
Source: Alliance of Genome Resources disease annotations
Evidence codes: IEA electronic annotation; TAS traceable author statement

Associated genes (1):
- Hgf (hepatocyte growth factor): implicated, TAS (Hgf<tm1.1Tbf>) PMID:32152201; TAS (Hgf<tm1Tbf>) PMID:32152201 | implicated via orthology, IEA based on HGF (Hsa)

Disease: autosomal recessive nonsyndromic deafness 39
An autosomal recessive nonsyndromic deafness that is characterized by prelingual onset with severe to profound, downsloping hearing loss and has material basis in mutation in the HGF gene on chromosome 7q21.
Identifier: DOID:0110497
Synonyms: autosomal recessive deafness 39; AUTOSOMAL RECESSIVE NONSYNDROMIC HEARING LOSS 39; DFNB39
Parent terms: is a autosomal recessive nonsyndromic deafness
